Organism: Homo sapiens
Source: Gene Ontology annotations
Aspect: biological process
Evidence codes: ISS sequence or structural similarity

Genes annotated directly (2):
- MKKS (MKKS centrosomal shuttling protein): involved in, ISS
- BBS7 (Bardet-Biedl syndrome 7): involved in, ISS

GO term: pigment granule aggregation in cell center
The directed movement of dispersed pigment granules towards the center of the cell.
Identifier: GO:0051877
Parent terms: is a establishment of pigment granule localization
